GO term: cell fate specification
Species: Macaca mulatta
Database: Gene Ontology annotations
Description: The cellular developmental process involved in cell fate commitment in which the cell is designated to follow a developmental path, unless they receive extrinsic cues that direct an alternative fate.
Identifier: GO:0001708
Parent terms: is a cellular developmental process; part of cell fate commitment
Child terms with annotated genes: endodermal cell fate specification (2); mesodermal cell fate specification (2); glial cell fate specification (1); muscle cell fate specification (1); neuron fate specification (10); stem cell fate specification (2); endothelial cell fate specification (2)
Aspect: biological process
Evidence codes: IBA biological aspect of ancestor; IEA electronic annotation; ISS sequence or structural similarity

Genes annotated directly (2):
- PPDPF (pancreatic progenitor cell differentiation and proliferation factor): involved in, IEA
- SOX9 (SRY-box transcription factor 9): involved in, ISS

Genes annotated directly: involved in, IBA (20):
APC, APC2, DHH, IHH, MGA, SHH, TBR1, TBX1, TBX10, TBX18, TBX19, TBX2, TBX20, TBX21, TBX22, TBX3, TBX4, TBX5, TBX6, TBXT

Further genes annotated to more specific terms (18):
ASCL1, DLL1, EOMES, GSC, HOXA11, ISL1, ISL2, LMO4, MNX1, MYL2, OLIG2, POU3F2, POU4F1, PRDM12, RBPJ, SIX2, SMAD4, SOX17
